Organism: Homo sapiens
Source: Human Phenotype Ontology gene annotations

Genes with this phenotype in their diseases (13):
- AARS1 (alanyl-tRNA synthetase 1): Trichothiodystrophy (ORPHA:33364, occasional)
- CARS1 (cysteinyl-tRNA synthetase 1): Trichothiodystrophy (ORPHA:33364, occasional)
- DBR1 (debranching RNA lariats 1): Trichothiodystrophy (ORPHA:33364, occasional)
- ERCC2 (ERCC excision repair 2, TFIIH core complex helicase subunit): Xeroderma pigmentosum-Cockayne syndrome complex (ORPHA:220295, very frequent); Trichothiodystrophy (ORPHA:33364, occasional)
- ERCC3 (ERCC excision repair 3, TFIIH core complex helicase subunit): Xeroderma pigmentosum-Cockayne syndrome complex (ORPHA:220295, very frequent); Trichothiodystrophy (ORPHA:33364, occasional)
- ERCC4 (ERCC excision repair 4, endonuclease catalytic subunit): xeroderma pigmentosum group F (OMIM:278760); Xeroderma pigmentosum-Cockayne syndrome complex (ORPHA:220295, very frequent)
- ERCC5 (ERCC excision repair 5, endonuclease): Xeroderma pigmentosum-Cockayne syndrome complex (ORPHA:220295, very frequent)
- GTF2E2 (general transcription factor IIE subunit 2): Trichothiodystrophy (ORPHA:33364, occasional)
- GTF2H5 (general transcription factor IIH subunit 5): Trichothiodystrophy (ORPHA:33364, occasional)
- MITF (melanocyte inducing transcription factor): Waardenburg syndrome type 2A (OMIM:193510, 5/6)
- MPLKIP (M-phase specific PLK1 interacting protein): Trichothiodystrophy (ORPHA:33364, occasional)
- RNF113A (ring finger protein 113A): Trichothiodystrophy (ORPHA:33364, occasional)
- TARS1 (threonyl-tRNA synthetase 1): Trichothiodystrophy (ORPHA:33364, occasional)

Phenotype: Numerous pigmented freckles
Identifier: HP:0007587
Parent terms: is a Abnormal skin pigmentation
